Organism: Canis lupus familiaris
Source: Gene Ontology annotations
Aspect: biological process
Evidence codes: IEA electronic annotation; ISS sequence or structural similarity

Genes annotated directly (3):
- SLC30A10 (solute carrier family 30 member 10): involved in, IEA
- PRKCD (protein kinase C delta): involved in, IEA; ISS
- RELA (RELA proto-oncogene, NF-kB subunit): involved in, IEA

Further genes annotated to more specific terms (9):
- ACE (angiotensin I converting enzyme)
- ACTN2 (actinin alpha 2)
- AGT (angiotensinogen)
- AGTR1 (angiotensin II receptor type 1)
- AGTR2 (angiotensin II receptor type 2)
- AHCYL1 (adenosylhomocysteinase like 1)
- CAMK2A (calcium/calmodulin dependent protein kinase II alpha)
- CAV1 (caveolin 1)
- MAS1 (MAS1 proto-oncogene, G protein-coupled receptor)

GO term: cellular response to angiotensin
Any process that results in a change in state or activity of a cell (in terms of movement, secretion, enzyme production, gene expression, etc.) as a result of an angiotensin stimulus. Angiotensin is any of three physiologically active peptides (angiotensin II, III, or IV) processed from angiotensinogen.
Identifier: GO:1904385
Parent terms: is a cellular response to peptide hormone stimulus; is a response to angiotensin
Child terms with annotated genes: angiotensin-activated signaling pathway (9)
